Organism: Mus musculus
Source: Mouse Genome Informatics, Mammalian Phenotype annotations of single-gene genotypes

Genes whose perturbation gives this phenotype (4):
- Tectb (tectorin beta): Tectb<tm1Gpr>/Tectb<tm1Gpr> PMID:17220887
- Tecta (tectorin alpha): Tecta<tm2Gpr>/Tecta<+> PMID:15995703
- Otoa (otoancorin): Otoa<tm1Gpr>/Otoa<tm1Gpr> PMID:23129639
- Ceacam16 (CEA cell adhesion molecule 16): Ceacam16<tm1(KOMP)Wtsi>/Ceacam16<tm1(KOMP)Wtsi> PMID:25080593

Phenotype: absent Hensen stripe
absence of the dark, nonstriated, V-shaped band (ridge) that is normally found on the underside of the tectorial membrane (TM) in the basal region of the cochlea, from which fine gelatinous trabeculae extend to fix the TM to the border cells, i.e. cells directly adjacent to the inner phalangeal cells
Identifier: MP:0013962
Synonyms: absent Hensen's stripe
Parent terms: is a abnormal Hensen stripe morphology
